Organism: Homo sapiens
Source: Gene Ontology annotations
Aspect: molecular function
Evidence codes: IBA biological aspect of ancestor; IDA direct assay; IEA electronic annotation; IMP mutant phenotype; TAS traceable author statement

Genes annotated directly (1):
- FA2H: enables, IDA PMID:15337768; IDA PMID:15863841; IMP PMID:17355976; IDA PMID:22517924; 3 more

GO term: fatty acid 2-hydroxylase activity
Catalysis of the hydroxylation of the C-2 position in a fatty acid. The 2-hydroxylation may occur on free fatty acids or within the fatty acyl chain of a sphingolipid.
Identifier: GO:0080132
Synonyms: fatty acid alpha-hydroxylase activity
Parent terms: is a oxidoreductase activity, acting on paired donors, with incorporation or reduction of molecular oxygen, another compound as one donor, and incorporation of one atom of oxygen
Child terms with annotated genes: free fatty acid 2-hydroxylase activity (1); 4-hydroxysphinganine ceramide fatty acyl 2-hydroxylase activity (1)
